Organism: Homo sapiens
Source: DGIdb

Targets (24):
- TAT (tyrosine aminotransferase): NCI
- ABCB1 (ATP binding cassette subfamily B member 1): PharmGKB
- BRCA1 (BRCA1 DNA repair associated): NCI
- IL1A (interleukin 1 alpha): NCI
- CYP3A4 (cytochrome P450 family 3 subfamily A member 4): DTC
- DHFR (dihydrofolate reductase): NCI
- VWF (von Willebrand factor): NCI
- FANCC (FA complementation group C): CIViC
- CYP2C19 (cytochrome P450 family 2 subfamily C member 19): DTC
- AR (androgen receptor): DTC
- ABCB4 (ATP binding cassette subfamily B member 4): NCI
- TYMS (thymidylate synthetase): NCI
- CYP2D6 (cytochrome P450 family 2 subfamily D member 6 (gene/pseudogene)): DTC
- MAPK10 (mitogen-activated protein kinase 10): NCI
- LGALS2 (galectin 2): NCI
- XDH (xanthine dehydrogenase): NCI
- TP53 (tumor protein p53): CGI, CIViC
- CGB5 (chorionic gonadotropin subunit beta 5): NCI
- CYP7B1 (cytochrome P450 family 7 subfamily B member 1): NCI
- CYP2C9 (cytochrome P450 family 2 subfamily C member 9): DTC
- KRT18 (keratin 18): NCI
- CYP1A2 (cytochrome P450 family 1 subfamily A member 2): DTC
- BGLAP (bone gamma-carboxyglutamate protein): NCI
- PALB2 (partner and localizer of BRCA2): CIViC

Compound: MITOMYCIN
